# protein localization to organelle (GO:0033365)

Organism: Saccharomyces cerevisiae
Source: YeastEnrichr library GO Biological Process 2018
Set type: genes annotated to a Gene Ontology biological process

Genes (25):
EGO2, ARL3, VPS9, MDY2, MUK1, GET1, GET4, SYS1, VPS74, TEL2, ARL1, CUR1, RTG2, BTN2, GET3, SYT1, IRE1, YPT7, VPS21, YPT52, BRO1, YKU80, GET2, MEH1, CDC28
